Organism: Homo sapiens
Source: Gene Ontology annotations
Aspect: biological process
Evidence codes: IBA biological aspect of ancestor; IDA direct assay; IEA electronic annotation; ISS sequence or structural similarity

Genes annotated directly (6):
- DMKN (dermokine): involved in, IEA; IBA
- HDAC3 (histone deacetylase 3): involved in, IEA
- MAFB (MAF bZIP transcription factor B): involved in, IEA
- STX2 (syntaxin 2): involved in, IDA PMID:22226963
- STX4 (syntaxin 4): involved in, IDA PMID:22226963
- UGCG (UDP-glucose ceramide glucosyltransferase): involved in, ISS; IEA

GO term: cornified envelope assembly
The aggregation, arrangement and bonding together of a set of components to form a cornified envelope.
Identifier: GO:1903575
Synonyms: cornified envelope formation
Parent terms: is a plasma membrane organization; is a membrane assembly
